# cellular response to toxic substance

Organism: Homo sapiens
Source: miEAA, miRPathDB GO Biological process mature

microRNAs (29):
- hsa-miR-1179
- hsa-miR-126-3p
- hsa-miR-135a-5p
- hsa-miR-145-5p
- hsa-miR-153-3p
- hsa-miR-17-3p
- hsa-miR-184
- hsa-miR-196b-3p
- hsa-miR-199a-3p
- hsa-miR-199a-5p
- hsa-miR-200a-5p
- hsa-miR-200b-3p
- hsa-miR-200c-3p
- hsa-miR-222-3p
- hsa-miR-223-3p
- hsa-miR-23b-3p
- hsa-miR-26a-5p
- hsa-miR-26b-5p
- hsa-miR-27a-3p
- hsa-miR-29a-3p
- hsa-miR-29b-3p
- hsa-miR-324-5p
- hsa-miR-339-3p
- hsa-miR-34a-5p
- hsa-miR-4272
- hsa-miR-429
- hsa-miR-9-5p
- hsa-miR-935
- hsa-miR-96-5p
